Organism: Mus musculus
Source: miEAA, GO Annotations indirect mature

microRNAs (2):
- mmu-miR-139-5p
- mmu-miR-187-3p

microRNA set: DNA replication, removal of RNA primer (GO:0043137)
